abnormal costal cartilage morphology
Mus musculus, Mouse Genome Informatics, Mammalian Phenotype annotations of single-gene genotypes

any structural anomaly of the nonvascular, resilient, flexible hyaline connective tissue that connects the end of a true rib to the sternum or the end of a false rib with the with the lower border of the costal cartilage above it

Identifier: MP:0006432
Parent terms: is a abnormal cartilage morphology; is a abnormal thoracic cage morphology

Genes whose perturbation gives this phenotype (7):
- Fbn1 (fibrillin 1): Fbn1<Tsk>/Fbn1<+> PMID:176891
- Bmal1 (basic helix-loop-helix ARNT like 1): Bmal1<tm1Bra>/Bmal1<tm1Bra> PMID:15739187
- Fstl1 (follistatin-like 1): Fstl1<tm1.2Mvdh>/Fstl1<tm1.2Mvdh> PMID:21826198; Fstl1<tm2.1(cre/ERT2)Mvdh>/Fstl1<tm2.1(cre/ERT2)Mvdh> PMID:21826198
- Fgfr3 (fibroblast growth factor receptor 3): Fgfr3<tm1.1Iwa>/Fgfr3<+> PMID:11406607; Fgfr3<tm4.1Cxd>/Fgfr3<+> PMID:10861287
- Stac3 (SH3 and cysteine rich domain 3): Stac3<tm1a(KOMP)Wtsi>/Stac3<tm1a(KOMP)Wtsi> PMID:23818578
- Col11a1 (collagen, type XI, alpha 1): Col11a1<cho>/Col11a1<cho> PMID:4100752
- Hdac4 (histone deacetylase 4): Hdac4<tm1Eno>/Hdac4<tm1Eno> PMID:15537544
